tendon (part 1 of 2)
Sus scrofa, TISSUES (Jensen lab), experiments channel; confidence from 1 to 5

A tough cord or band of dense white fibrous connective tissue that unites a muscle with some other part (as a bone) and transmits the force which the muscle exerts.

Identifier: BTO:0001356
Parent terms: is a connective tissue; part of vertebrate muscular system
Aspect: BrendaTissueOBO

Genes annotated directly: confidence 0, Array (3692):
A0A286ZHX0_PIG, A0A286ZW56_PIG, A0A287A642_PIG, A0A287ANG8_PIG, A0A287AP59_PIG, A0A287ATV8_PIG, A0A287AW63_PIG, A0A287B4H3_PIG, A0A287B6P1_PIG, A0A287B8J8_PIG, A0A287BHN8_PIG, A0A287BI91_PIG, A0A287BKK9_PIG, A0A5G2QE41_PIG, A0A5G2QGQ9_PIG, A0A5G2QIM0_PIG, A0A5G2QKY7_PIG, A0A5G2QQM5_PIG, A0A5G2QZ01_PIG, A0A5G2QZE0_PIG, A0A5G2R0P8_PIG, A0A5G2R693_PIG, A0A5G2R9S5_PIG, A0A5G2RDH0_PIG, A0A5G2RFA1_PIG,
A0A5G2RGZ8_PIG, A0A5G2RHI4_PIG, A0A5G2RNA6_PIG, A1BG, A1CF, A2M, AAAS, AAGAB, AASDHPPT, AATF, ABAT, ABCA1, ABCA3, ABCA5, ABCA6, ABCA7, ABCA9, ABCB1, ABCB10, ABCB5, ABCB6, ABCB9, ABCC5, ABCD1, ABCF1,
ABCF2, ABCG5, ABCG8, ABHD10, ABHD11, ABHD17C, ABHD4, ABHD5, ABITRAM, ABL2, ABTB1, ABTB3, ACAD10, ACADL, ACADM, ACADS, ACAP3, ACAT1, ACAT2, ACBD5, ACE, ACE2, ACER2, ACKR4, ACOX3,
ACSM5, ACSS1, ACTL6A, ACTN2, ACTR3B, ACVR1B, ACVRL1, ACYP1, ADA, ADAM10, ADAM11, ADAM15, ADAM21, ADAM8, ADAMTS15, ADAMTS19, ADAMTS4, ADAP1, ADAP2, ADAR, ADAT1, ADAT2, ADCY1, ADCY3, ADCY4,
ADCY5, ADCY9, ADD2, ADGRB3, ADGRG5, ADHFE1, ADI1, ADK, ADNP2, ADORA1, ADORA2A, ADPGK, ADPRH, ADPRM, ADRA1A, ADRB1, ADSL, AEN, AFG1L, AGAP2, AGAP3, AGPAT5, AGTPBP1, AGTR2, AGTRAP,
AHCY, AHCYL2, AHSG, AIFM1, AK1, AK8, AKAP10, AKIRIN2, AKR1B1, AKR7A2, AKT2, ALAS1, ALDH16A1, ALDH1A1, ALDH1A3, ALDH1L1, ALDH2, ALDH4A1, ALDH5A1, ALDOC, ALG14, ALG2, ALKBH4, ALKBH6, ALKBH8,
AMBP, AMDHD1, AMDHD2, AMELX, AMER1, AMIGO1, AMIGO3, AMMECR1, AMT, ANAPC10, ANAPC11, ANAPC5, ANAPC7, ANGEL2, ANGPT2, ANK1, ANK3, ANKH, ANKMY2, ANKRD11, ANKRD13B, ANKRD22, ANKRD29, ANKRD42, ANKRD49,
ANKRD6, ANKRD60, ANKS1A, ANKS3, ANKS6, ANLN, ANP32E, AP1AR, AP1S1, AP1S2, AP4B1, APBA1, APBB1, APEH, APH1B, APLF, APOA1, APOBEC3B, APOO, APOOL, APPL2, AQP5, AQP9, AR, ARAP1,
ARHGAP20, ARHGAP23, ARHGAP24, ARHGAP28, ARHGAP36, ARHGAP39, ARHGAP45, ARHGDIB, ARHGEF1, ARHGEF10L, ARHGEF11, ARHGEF15, ARHGEF16, ARHGEF19, ARHGEF7, ARID1B, ARID3B, ARID4A, ARID4B, ARID5A, ARK2C, ARL10, ARL11, ARL2BP, ARL6,
ARL8B, ARL9, ARMC7, ARNT2, ARPC3, ARPIN, ARRDC3, ARSB, ARSJ, ART1, ART4, AS3MT, ASAH2, ASB15, ASB3, ASB5, ASCL4, ASF1A, ASPA, ASPHD2, ASTE1, ASXL1, ASXL3, ATAD2, ATF3,
ATF5, ATG14, ATG16L1, ATG3, ATG4C, ATG9A, ATG9B, ATIC, ATL1, ATL3, ATOH8, ATOSB, ATP10A, ATP10B, ATP1B2, ATP2B3, ATP4B, ATP5ME, ATP5MG, ATP6V0A4, ATP6V1C1, ATP6V1D, ATP6V1F, ATP6V1G2, ATP6V1H,
ATPAF2, ATXN2L, ATXN7L1, ATXN7L2, ATXN7L3, AURKA, AVPI1, AWAT2, AXIN2, B3GLCT, B4GALNT2, B4GALT2, B4GALT3, B4GAT1, BAALC, BACC1, BAG4, BAHD1, BANP, BAP1, BARD1, BAX, BBS4, BCAM, BCAP29,
BCCIP, BCDIN3D, BCL10, BCL11A, BCL2L13, BCL3, BCL7B, BCORL1, BDH2, BET1, BEX1, BEX3, BHLHA9, BICD1, BICD2, BICDL1, BICRA, BID, BIN3, BIVM, BLMH, BLOC1S1, BLOC1S2, BLOC1S5, BLTP1,
BLTP2, BLTP3A, BLTP3B, BLZF1, BMI1, BMP2K, BMP5, BMP6, BMP7, BMPER, BOK, BOLA1, BOLA3, BPHL, BPIFA1, BPIFB2, BPNT1, BRAT1, BRI3BP, BRIX1, BRMS1L, BRPF3, BSPRY, BST1, BTBD17,
BTBD8, BTD, BUD23, BZW2, C11orf1, C11orf53, C11orf54, C11orf80, C12H17orf75, C12orf29, C12orf49, C12orf65, C14H10orf120, C14H22orf15, C15H2orf69, C15orf39, C19orf12, C1orf112, C1orf131, C1orf210, C1orf53, C1orf56, C1QL3, C1QTNF7, C1RL,
C20orf27, C2orf72, C2orf73, C2orf76, C2orf88, C3H2orf42, C3orf18, C3orf67, C4A, C4H8orf33, C4orf46, C5H22orf23, C5orf15, C5orf30, C6H19orf18, C6H19orf33, C6orf62, C7orf50, C8G, C9, C9orf131, C9orf72, CA10, CAB39L, CABCOCO1,
CACNA1E, CACNA1I, CACNA2D4, CACNB2, CACNB3, CACNG6, CADM3, CADM4, CADPS2, CALCR, CALHM4, CALY, CAMK1, CAMK2N1, CAMKK1, CAMSAP1, CAPN3, CAPN5, CAPRIN1, CARD19, CARHSP1, CASP10, CASP8AP2, CASP9, CASR,
CASS4, CASZ1, CATSPER2, CAVIN4, CBFA2T3, CBLN4, CBX4, CBX8, CC2D1B, CCAR2, CCDC102A, CCDC107, CCDC12, CCDC120, CCDC121, CCDC126, CCDC137, CCDC14, CCDC170, CCDC24, CCDC33, CCDC47, CCDC59, CCDC60, CCDC61,
CCDC66, CCDC69, CCDC74B, CCDC82, CCDC9, CCL11, CCL17, CCM2, CCN5, CCNB1IP1, CCNB2, CCNG2, CCNJ, CCNK, CCNQ, CCNYL1, CCSAP, CCT5, CCT6A, CCT7, CCT8L2, CD200R1, CD22, CD247, CD248,
CD2BP2, CD300LG, CD37, CD3D, CD48, CD53, CD69, CD72, CD8A, CDC14A, CDC20, CDC25A, CDC34, CDC37L1, CDC40, CDC42SE1, CDCA7, CDCP1, CDH16, CDH2, CDH22, CDH6, CDHR1, CDIP1, CDK1,
CDK11, CDK15, CDK2, CDK8, CDKAL1, CDKL1, CDKN1A, CDKN2AIP, CDKN3, CDPF1, CDR2L, CDS1, CEACAM16, CEBPA, CELA1, CELA2, CELF1, CELSR3, CENPC, CENPE, CENPK, CENPV, CEP104, CEP126, CEP131,
CEP135, CEP170B, CEP20, CEP290, CEP41, CEP43, CEP57, CEP57L1, CEP68, CEP76, CEP89, CEP97, CERCAM, CES1, CES3, CFAP157, CFAP65, CFAP70, CFP, CFTR, CGNL1, CGRRF1, CH25H, CHADL, CHCHD5,
CHD1, CHD1L, CHDH, CHEK1, CHGB, CHI3L1, CHIC1, CHMP1A, CHMP4B, CHMP4C, CHMP6, CHN1, CHN2, CHRD, CHRDL2, CHRNA9, CHST11, CIAO2B, CIB1, CIB2, CIDEB, CIITA, CINP, CISD3, CISH,
CITED4, CKAP2, CKAP2L, CKAP4, CLASRP, CLC, CLCC1, CLCN1, CLCN6, CLDN11, CLDN18, CLDN23, CLDN3, CLDN4, CLDN8, CLEC12A, CLEC19A, CLEC1A, CLEC2B, CLEC2D, CLEC7A, CLIC2, CLIC5, CLIP4, CLK1,
CLK3, CLMB, CLN6, CLN8, CLPTM1L, CLU, CLUH, CMAH, CMAS, CMKLR2, CMPK2, CMTM6, CMTM7, CMTR1, CMTR2, CNIH3, CNKSR3, CNP, CNPY3, CNST, CNTN5, CNTN6, CNTNAP5, COG2, COL13A1,
COL26A1, COL4A1, COL4A2, COL4A4, COL4A5, COL4A6, COL9A2, COLEC10, COLGALT2, COLQ, COMMD1, COMMD2, COMMD4, COMMD6, COMMD8, COMTD1, COP1, COPS5, COPS7A, COPS9, COQ10B, COQ5, CORIN, CORO1A, COX10,
COX15, COX18, COX7A2, CPEB1, CPNE4, CPNE5, CPNE8, CPS1, CPSF2, CPSF4, CPT2, CRACR2A, CRB2, CREB3L4, CRISP2, CRLF3, CRNN, CROT, CRTAC1, CRTAP, CRTC2, CRY1, CRYBB3, CRYBG1, CRYGN,
CRYGS, CRYM, CRYZ, CSF3, CSGALNACT1, CSK, CSKMT, CSNK1G1, CSPG4, CSPP1, CSRNP1, CTBP2, CTCFL, CTDP1, CTF1, CTNNA2, CTNNA3, CTNNBIP1, CTNNBL1, CTRL, CTSA, CTSS, CTTNBP2, CUL2, CUL4B,
CUL5, CWC22, CXCL11, CXCL16, CXorf38, CXXC1, CXXC5, CYB561, CYB5A, CYB5D2, CYB5R1, CYBC1, CYC1, CYFIP2, CYP11A1, CYP21A1, CYP2C293, CYP2J34, CYP2U1, CYP2W1, CYP4A24, CYP4V2, CYP51A1, CYP7B1, CYREN,
CYRIB, DAB2IP, DACH1, DALRD3, DARS1, DARS2, DAZAP1, DAZL, DBNDD1, DBT, DCAF10, DCAF11, DCAF12, DCAF13, DCAF17, DCBLD2, DCLK2, DCLRE1A, DCLRE1B, DCLRE1C, DCP1B, DCTN3, DCUN1D4, DCX, DDRGK1,
DDX10, DDX20, DDX21, DDX23, DDX24, DDX31, DDX4, DDX42, DDX47, DDX52, DDX54, DDX55, DDX59, DDX60, DECR2, DEFB114, DENND2B, DENND2C, DENND4B, DET1, DFFA, DFFB, DGAT1, DGKE, DHCR7,
DHFR, DHRS1, DHRS4, DHRS7, DHTKD1, DHX29, DHX30, DHX32, DHX36, DHX40, DHX57, DHX58, DIO2, DIP2B, DIPK1C, DIPK2A, DIPK2B, DIS3L, DIS3L2, DISP2, DISP3, DLD, DLEU7, DLGAP1, DLGAP2,
DLGAP5, DLK2, DLST, DLX1, DMAP1, DMRTA2, DMRTB1, DMXL1, DMXL2, DNAAF8, DNAH12, DNAH9, DNAJA1, DNAJA3, DNAJA4, DNAJB14, DNAJB3, DNAJB4, DNAJC12, DNAJC15, DNAJC16, DNAJC17, DNAJC2, DNAJC21, DNAJC7,
DNAL1, DNASE1, DNHD1, DNPEP, DNTTIP1, DOCK10, DOCK11, DOCK3, DOCK4, DOCK5, DOLK, DOLPP1, DONSON, DPCD, DPF1, DPF2, DPF3, DPH5, DPH6, DPM2, DPP10, DPP3, DPP4, DPP8, DRAM2,
DRG1, DSG1, DSTYK, DTL, DTNBP1, DTX3L, DUOX1, DUOX2, DUSP16, DUSP2, DUSP26, DUSP28, DUSP5, DVL1, DYM, DYNC1I1, DYNC1I2, DYNC1LI1, DYNC2I1, DYNLT3, DYRK3, DZANK1, DZIP1, DZIP1L, DZIP3,
E2F3, E2F5, E2F6, E4F1, EAF2, EAPP, EBF4, EBNA1BP2, EBP, ECD, ECHDC3, ECHS1, EDA, EDAR, EDDM3B, EDEM2, EDNRA, EED, EEF2KMT, EEIG2, EFCAB7, EFL1, EFNA5, EFNB2, EFR3B,
EGFL6, EGFL7, EGLN2, EGLN3, EID1, EIF1AD, EIF1B, EIF2AK1, EIF2AK2, EIF2B2, EIF2B3, EIF2D, EIF2S1, EIF3D, EIF3M, EIF4E2, EIF4ENIF1, EIF5B, ELAC1, ELAPOR1, ELAPOR2, ELAVL3, ELK4, ELL, ELMOD1,
ELMOD2, ELMOD3, ELP1, EMC3, EMC8, EMC9, EME1, EMID1, EMILIN1, EMILIN2, EML3, EN1, ENDOD1, ENGASE, ENO4, ENPEP, ENPP2, ENPP4, ENTR1, ENTREP2, EOGT, EPG5, EPHA8, EPHB4, EPHX2,
ERCC6, ERCC6L2, ERCC8, ERFE, ERH, ERI2, ERICH3, ERMARD, ERO1B, ESAM, ESCO1, ESCO2-2, ESF1, ESPNL, ESRRG, ETFB, ETFDH, ETFRF1, ETV1, ETV3, EVC, EVI2B, EVI5, EVI5L, EVL,
EXD2, EXD3, EXO1, EXO5, EXOC3L2, EXOSC1, EXOSC3, EXOSC4, EXOSC8, EXPH5, EXTL2, EZH1, F12, F13A1, F1RF63_PIG, F1RI37_PIG, F1RJ99_PIG, F1RNR1_PIG, F1RWE6_PIG, F1RXJ3_PIG, F1RYH2_PIG, F1S1H9_PIG, F1S1S3_PIG, F1S6W1_PIG, F1S975_PIG,
F1S9H7_PIG, F1SER8_PIG, F1SF13_PIG, F1SMH2_PIG, F1SUX2_PIG, F2RL2, FA2H, FAABTP, FAH, FAIM2, FAM110B, FAM114A2, FAM117A, FAM117B, FAM120B, FAM131C, FAM149B1, FAM170B, FAM171A2, FAM171B, FAM174B, FAM177B, FAM178B, FAM185A, FAM193A,
FAM199X, FAM209B, FAM20C, FAM217B, FAM221B, FAM234B, FAM3A, FAM43A, FAM76B, FAM78A, FAM89A, FANCG, FANK1, FARP2, FASTK, FASTKD4, FAXDC2, FBLN7, FBP1, FBXL18, FBXL6, FBXL7, FBXO17, FBXO22, FBXO24,
FBXO25, FBXO3, FBXO31, FBXO32, FBXO39, FBXO4, FBXO40, FBXO42, FBXO6, FBXO7, FBXO9, FBXW8, FCAMR, FCGBP, FCRLA, FCSK, FEM1C, FES, FEZ2, FFAR4, FGD5, FGF10, FGF12, FGF18, FGF2,
FGF8, FGF9, FGFR1OP2, FGG, FGGY, FHDC1, FHL2, FIGLA, FILIP1L, FKBP1B, FKBP3, FKBP4, FKBPL, FLNC, FLOT2, FLT3, FLVCR1, FLYWCH1, FMN2, FNDC8, FNTB, FOXB1, FOXD4, FOXE3, FOXI1,
FOXJ1, FOXL1, FOXN4, FOXRED2, FPGS, FRG1, FRMD1, FRMD3, FRMD8, FRMPD2, FRRS1, FSD1L, FST, FSTL5, FTCD, FTH1, FTSJ1, FUBP3, FUNDC1, FUOM, FUT9, FXN, FXR2, FXYD2, FXYD3,
FYB1, FZD6, G2E3, G6PC3, GAB3, GABARAPL2, GABPB1, GABPB2, GABRB2, GABRG2, GAL3ST4, GALE, GALK1, GALNT18, GALNT7, GALNT9, GALP, GAN, GANC, GAPVD1, GAR1, GAREM1, GAREM2, GARIN5A, GATA2,
GATA5, GATAD1, GATC, GATM, GBE1, GC, GCA, GCC1, GCC2, GCLC, GCLM, GDAP1, GDAP1L1, GDAP2, GDF11, GDF2, GDF9, GDPD5, GEM, GEMIN2, GEMIN5, GET1, GFER, GFM1, GFOD1,
GFRA4, GGA2, GGA3, GGNBP2, GGT5, GGT7, GIGYF2, GJA5, GJD4, GK, GLA, GLI1, GLI4, GLMN, GLMP, GLP1R, GLRB, GLRX3, GLRX5, GLTPD2, GM2A, GMCL1, GMDS, GMNN, GMPR2,
GMPS, GNB1L, GNB3, GNG13, GNG14, GNL1, GNPDA2, GNRHR2, GOLGA5, GOLGB1, GON4L, GOT1, GP2, GPAM, GPAT3, GPATCH1, GPATCH4, GPC4, GPC6, GPD1, GPD1L, GPD2, GPN1, GPR15, GPR155,
GPR158, GPR176, GPR183, GPR52, GPR63, GPR87, GPRC5B, GPRC5C, GPRC6A, GPRIN1, GPSM3, GPT, GPX2, GPX5, GRAMD1B, GRAMD1C, GRAMD2A, GRAMD4, GRAP2, GREB1L, GRIA1, GRIA2, GRID1, GRIK2, GRIK3,
GRIK5, GRIN2A, GRK4, GRK7, GRM1, GRTP1, GSE1, GSKIP, GSTCD, GSTK1, GSTO1, GTF2B, GTF2H3, GTF3A, GTF3C1, GTF3C3, GTF3C6, GTPBP10, GTPBP4, GTSF1, GUCY2D, GUF1, GZMB, GZMM, H2AC1,
HABP4, HACL1, HADHB, HAND1, HAO2, HAT1, HAUS5, HAVCR1, HAX1, HCLS1, HCN1, HCRT, HDAC2, HDDC2, HEATR1, HECA, HECTD3, HECTD4, HELB, HELLS, HEMK1, HENMT1, HEPACAM2, HERC6, HEXIM2,
HEYL, HGF, HHEX, HHIP, HHIPL1, HIBCH, HIGD1A, HINT1, HINT3, HIPK4, HIRIP3, HK1, HK3, HLTF, HLX, HMCES, HMGA2, HMGCL, HMGN3, HMGXB3, HMOX2, HMX1, HMX2, HMX3, HNF1A,
HNF1B, HNMT, HNRNPH3, HNRNPLL, HOMER2, HOXA13, HOXA4, HOXB1, HOXB3, HOXB5, HOXB6, HOXB8, HOXC13, HOXD3, HOXD4, HP, HPGD, HPS5, HS3ST3A1, HS3ST5, HS6ST2, HS6ST3, HSD11B1, HSD11B1L, HSD17B1,
HSD17B10, HSD3B1, HSDL1, HSDL2, HSF1, HSF2, HSF2BP, HSPB8, HSPB9, HSPBAP1, HSPH1, HTR1E, HTR3A, HTT, HYAL1, HYAL3, HYKK, HYOU1, HYPK, I3L9Z6_PIG, I3LA07_PIG, I3LFU3_PIG, I3LN83_PIG, I3LND9_PIG, I3LQ36_PIG,
IBSP, ICE1, ICE2, ICMT, ID1, ID4, IDO1, IFFO1, IFFO2, IFI44, IFIT2, IFN-DELTA-5, IFNAR2, IFRD2, IFT122, IFT140, IFT38, IFT54, IFT88, IGDCC4, IGF2BP1, IGF2BP2, IGF2BP3, IGFALS, IGSF1,
IGSF11, IGSF8, IGSF9, IHH, IKBKB, IKBKE, IL10RA, IL12A, IL17RC, IL18BP, IL18R1, IL21R, IL22RA1, IL25, IL2RG, IL33, IL34, ILF3, ILKAP, IMMP2L, IMMT, IMP4, IMPA1, ING1, ING2,
ING3, INIP, INKA2, INO80E, INPP1, INPP4B, INPP5A, INPP5D, INPP5F, INPP5K, INS, INSC, INSYN2A, INTS1, INTS11, INTS14, INTS2, INTS4, INTS5, INTS7, INTS8, IPO8, IQSEC3, IQUB, IRAG2,
IRAK2, IRF2, IRF2BP1, IRF9, IRGQ, ISG20L2, ISM2, ISOC2, ISX, ITFG2, ITGA2B, ITGA8, ITGB4, ITGB5, ITIH4, ITM2A, ITPK1, ITPKC, ITPR3, ITPRIP, IYD, JADE1, JADE3, JAG2, JAK2,
JAM3, JARID2, JCHAIN, JMJD6, JMY, JPH1, JPH4, JPT1, K7GKB8_PIG, K7GLM8_PIG, K7GRN6_PIG, K7GSB8_PIG, KANSL2, KASH5, KAT2A, KAT8, KATNA1, KATNIP, KBTBD3, KCNB1, KCNC3, KCNC4, KCND2, KCNE4, KCNG1,
KCNG2, KCNH2, KCNJ11, KCNJ3, KCNK15, KCNK6, KCNMB3, KCNN4, KCNQ5, KCNU1, KCP, KCTD1, KCTD17, KDM1B, KDM3A, KDM6B, KDM7A, KDM8, KHDC3L, KHDRBS3, KHNYN, KHSRP, KIAA0513, KIAA0586, KIAA0754,
KIAA0930, KIAA1328, KIAA1614, KIF11, KIF15, KIF17, KIF1A, KIF20B, KIF24, KIF27, KIF3C, KIFC1, KIFC3, KIRREL3, KISS1, KITLG, KLF1, KLHDC4, KLHDC7A, KLHDC7B, KLHDC8A, KLHL1, KLHL14, KLHL18, KLHL2,
KLHL20, KLHL32, KLHL33, KLHL4, KMT2B, KMT2D, KNDC1, KPNA7, KPTN, KRT10, KRT25, KRT75, KRT8, KRT82, KRTCAP3, KSR1, KTI12, KTN1, KYNU, L3MBTL3, LAMA1, LAMC3, LANCL1, LAPTM5, LARP6,
LAYN, LBP, LCAT, LCK, LCN2, LCN6, LCORL, LCP1, LDB3, LDLRAD1, LDLRAD2, LDLRAD4, LEMD2, LEO1, LETM1, LETM2, LGI4, LHCGR, LHFPL1, LHFPL7, LHPP, LHX2, LHX4, LHX6, LHX9,
LIAS, LIF, LIMK2, LIMS2, LIN37, LIN52, LIN54, LIN7B, LINS1, LIPE, LIPM, LITAF, LLPH, LMBR1, LMBR1L, LMBRD1, LMF1, LMNB2, LMTK1, LMTK2, LMX1A, LMX1B, LNX2, LOC100124654, LOC100151922,
LOC100152206, LOC100152428, LOC100152520, LOC100153093, LOC100153205, LOC100153261, LOC100153360, LOC100153490, LOC100153496, LOC100153598, LOC100153913, LOC100153925, LOC100154405, LOC100154723, LOC100154959, LOC100155088, LOC100155138, LOC100155678, LOC100155759, LOC100155823, LOC100156062, LOC100156107, LOC100156904, LOC100156995, LOC100157169,
LOC100157267, LOC100157391, LOC100157581, LOC100157950, LOC100157987, LOC100158011, LOC100158167, LOC100510975, LOC100511340, LOC100512174, LOC100512836, LOC100512926, LOC100512945, LOC100512976, LOC100513259, LOC100513362, LOC100513415, LOC100513800, LOC100513863, LOC100514671, LOC100514860, LOC100515042, LOC100515044, LOC100515166, LOC100515551,
LOC100516084, LOC100516454, LOC100516511, LOC100516631, LOC100517129, LOC100517524, LOC100517545, LOC100517649, LOC100517771, LOC100517900, LOC100518052, LOC100518330, LOC100518616, LOC100519473, LOC100519506, LOC100519710, LOC100520313, LOC100520329, LOC100520342, LOC100520757, LOC100520992, LOC100521877, LOC100522130, LOC100522263, LOC100522401,
LOC100522569, LOC100523076, LOC100523079, LOC100523244, LOC100523420, LOC100523805, LOC100523913, LOC100524156, LOC100524388, LOC100524737, LOC100525053, LOC100525318, LOC100525476, LOC100525729, LOC100620339, LOC100621521, LOC100622424, LOC100623999, LOC100624086, LOC100624149, LOC100624226, LOC100624683, LOC100625810, LOC100626318, LOC100627167,
LOC100628183, LOC100736569, LOC100737069, LOC100737816, LOC100737912, LOC100737988, LOC100738083, LOC100738739, LOC100739490, LOC102158088, LOC102165149, LOC102165928, LOC106504191, LOC106504368, LOC106506400, LOC106507488, LOC106510297, LOC110255217, LOC110255232, LOC110255326, LOC110255374, LOC110256445, LOC110256581, LOC110258087, LOC110258401,
LOC110258581, LOC110258722, LOC110258855, LOC110258900, LOC110258939, LOC110259001, LOC110259006, LOC110259104, LOC110259265, LOC396795, LOC641352, LONP2, LONRF1, LONRF2, LOXL1, LOXL3, LPCAT1, LRATD2, LRCH2, LRFN5, LRIF1, LRP11, LRP12, LRP2, LRP3,
LRP8, LRRC1, LRRC3C, LRRC4, LRRC49, LRRC73, LRRC8B, LRRFIP2, LRRIQ1, LRRK2, LRRTM3, LRRTM4, LRSAM1, LRTM2, LRWD1, LSM11, LSM14A, LSM3, LTBP2, LTV1, LY6H, LY75, LYN, LYPD1, LYPLA2,
LYSMD4, LZIC, LZTR1, MACO1, MACROH2A2, MAD2L1, MAD2L1BP, MAD2L2, MAFF, MAGEB18, MAGEF1, MAGEH1, MAGEL2, MAGI1, MAGI2, MAGIX, MAGOHB, MAIP1, MAK16, MAL2, MALT1, MAMDC4, MAML3, MANBA, MANSC4,
MAP1LC3A, MAP2K5, MAP3K13, MAP3K20, MAP3K21, MAP3K8, MAP3K9, MAP6, MAPDA, MAPK10, MAPK4, MARVELD3, MAST2, MASTL, MAT2B, MATN1, MAU2, MBOAT7, MC3R, MCAM, MCAT, MCCD1, MCEE, MCF2, MCHR1,
MCM4, MCRIP2, MCUB, MDFI, MDFIC, MDGA1, MDGA2, ME1, ME3, MED10, MED15, MED17, MED24, MED25, MED27, MED7, MED8, MEGF11, MEGF8, MEIS3, MEMO1, MEPCE, MESP1, METAP1, METAP1D,
METRNL, METTL1, METTL21A, METTL24, METTL25B, METTL3, METTL4, METTL6, METTL9, MFAP3, MFN2, MFSD8, MGAT3, MGAT4A, MGAT4C, MGAT5, MGAT5B, MGST3, MICAL1, MICALL1, MICALL2, MID1IP1, MIDEAS, MIER1, MIGA1,
MIIP, MIMS2, MINAR1, MINDY3, MIOS, MIR100, MIR105-2, MIR124A-2, MIR1285, MIR149, MIR152, MIR184, MIR196A-2, MIR218-1, MIR2411, MIR27A, MIR30D, MIR323, MIR324, MIR34A, MIR411, MIR429, MIR503, MIR504, MIR652,
MIR7-2, MIR9-1, MIR98, MIR99A, MIR99B, MIRLET7A-1, MIS18BP1, MKRN1, MKRN2, MKS1, MLH1, MLKL, MLN, MLST8, MMAB, MMD, MME, MMP1, MMP24, MNX1, MOB3C, MOB4, MOK, MON1A, MORC3,
MOV10, MPC2, MPHOSPH8, MPZL3, MRE11, MRM1, MRM3, MROH6, MRPL1, MRPL10, MRPL12, MRPL13, MRPL19, MRPL20, MRPL28, MRPL3, MRPL35, MRPL38, MRPL43, MRPL45, MRPL46, MRPL50, MRPS11, MRPS15, MRPS17,
MRPS18A, MRPS24, MRPS25, MRPS27, MRPS30, MRPS31, MRPS34, MRPS35, MRPS5, MRPS6, MRPS7, MS4A12, MSI1, MSL1, MSR1, MT-2B, MT1A, MTA2, MTA3, MTAP, MTERF1, MTERF2, MTF1, MTF2, MTFR1,
MTFR2, MTHFD1, MTHFD1L, MTIF2, MTMR10, MTMR11, MTMR14, MTMR4, MTOR, MTPAP, MTREX, MTRR, MTUS1, MTX1, MUSK, MX2, MYBBP1A, MYBPC2, MYC, MYCL, MYCN, MYCT1, MYH14, MYL2, MYLIP,
MYO18B, MYO1B, MYO1G, MYO6, MYPOP, MYRIP, MYT1L, N4BP3, NAA16, NAA30, NAA38, NABP1, NACAD, NAGLU, NAGPA, NANOG, NAPB, NARS2, NBAS, NBEAL2, NCALD, NCAPD2, NCAPD3, NCBP2, NCCRP1,
NCF1, NCKAP1L, NCKAP5, NCKIPSD, NCLN, NCOA7, NDE1, NDOR1, NDUFA1, NDUFA10, NDUFA5, NDUFA8, NDUFAB1, NDUFAF3, NDUFAF5, NDUFAF6, NDUFB11, NDUFB2, NDUFB4, NDUFB5, NDUFB6, NDUFB9, NDUFS1, NDUFS5, NDUFS6,
NDUFS7, NEB, NECAP2, NECTIN1, NEDD4, NEDD8, NEFL, NEFM, NEGR1, NEIL3, NEK1, NEK10, NEK6, NELFA, NELFB, NEMP2, NENF, NETO1, NEURL1B, NEURL4, NEXMIF, NEXN, NFATC2IP, NFKB1, NFRKB,
NGB, NGDN, NGFR, NGLY1, NHERF1, NHLH2, NICOL1, NIF3L1, NIM1K, NIP7, NIPAL1, NIPAL4, NIPSNAP1, NIT2, NKAIN1, NKAP, NKG7, NKX2-1, NKX2-4, NKX2-8, NKX3-1, NKX6-1, NLK, NLRP7, NME2,
NME7, NMI, NMNAT2, NMRAL1, NMUR1, NMUR2, NOAZFP, NOC3L, NOL4, NOL6, NOLC1, NOPCHAP1, NOS2, NOX4, NPAS3, NPAT, NPFF, NPFFR2, NPHP1, NPHP3, NPLOC4, NPM3, NPSR1, NPTXR, NPY1R,
NQO2, NR1I2, NR2C1, NR2C2AP, NR2F1, NR4A1, NR4A2, NR5A1, NR5A2, NRAP, NRARP, NRCAM, NRG3, NRG4, NRIP1, NRIP3, NRROS, NRXN2, NSD1, NSD2, NSFL1C, NSMCE4A, NSRP1, NSUN2, NSUN4,
NT5C, NT5M, NTN4, NTN5, NTNG1, NTRK3, NUBP2, NUDC, NUDCD3, NUDT13, NUDT16, NUDT17, NUDT18, NUDT6, NUFIP1, NUP107, NUP133, NUP153, NUP188, NUP210, NUP35, NUP42, NUP54, NUP62, NUP98,
NUTF2, NXPE3, NXT2, OASL, OAZ2, OBI1, ODAD2, ODAD4, ODF2L, OGDH, OGFOD2, OGFOD3, OGG1, OLFM3, OLIG1, OMA1, ONECUT2, OPA1, OPRK1, OR10A4, OR10S1, OR10Z1, OR4E2, OR4K17, OR51C1P,
OR51E1, OR51F2, OR6K3, OR6K6, OR6P1, ORAI1, ORAI2, ORC3, ORC5, ORMDL2, OSBP2, OSBPL3, OSBPL5, OSBPL6, OSGEPL1, OSGIN2, OSR2, OTC, OTOS, OTUD6B, OTULIN, OTULINL, OXNAD1, OXSM, P2RX2,
P2RX5, P2RX6, P2RY1, P2RY10, P2RY13, P2RY14, PABIR2, PACC1, PACS1, PACSIN1, PAEP, PAFAH2, PAG1, PAICS, PAK1IP1, PAK3, PAK6, PALMD, PALS1, PAMR1, PANK1, PAPOLG, PAQR4, PARD6B, PARD6G,
PARP11, PARVB, PARVG, PATZ1, PBK, PCCA, PCDH1, PCDH7, PCGF1, PCGF3, PCGF5, PCGF6, PCLAF, PCLO, PCMT1, PCNP, PCP4L1, PCSK4, PCSK9, PCYOX1L, PDC, PDCD7, PDCL, PDE10A, PDE1A,
PDE1B, PDE1C, PDE9A, PDIA2, PDK4, PDYN, PDZD11, PDZD7, PDZRN4, PEAR1, PECR, PEF1, PELO, PELP1, PER2, PERM1, PEX11A, PEX14, PEX6, PFDN2, PFDN4, PFDN6, PFKFB1, PFKFB2, PFKFB4,
PGAM5, PGAP3, PGAP6, PGD, PGLYRP1, PGM2, PGM3, PGP, PHACTR2, PHB2, PHC1, PHF1, PHF10, PHF14, PHF23, PHF7, PHF8, PHKA1, PHKB, PHTF1, PHYHD1, PHYHIP, PHYKPL, PI15, PIANP,
PIAS4, PIF1, PIGV, PIGZ, PIH1D1, PIK3IP1, PIK3R4, PIKFYVE, PILRA, PIM1, PIN1, PIP4P1, PIR, PISD, PITX2, PITX3, PKDCC, PKNOX2, PKP1, PLA1A, PLA2G1B, PLA2G3, PLA2G4A, PLA2G6, PLA2R1,
PLAA, PLAAT3, PLAG1, PLAUR, PLCG1, PLCG2, PLCH1, PLCH2, PLD1, PLEKHA2, PLEKHA4, PLEKHB2, PLEKHG3, PLEKHG5, PLEKHO1, PLEKHS1, PLIN2, PLIN3, PLIN4, PLK1, PLK2, PLK3, PLK4, PLP1, PLPP6,
PLPPR5, PLSCR3, PLXNB1, PLXNB3, PM20D1, PM20D2, PMCH, PMPCB, PMS1, PMS2, PNKP, PNLIP, PNO1, PNP, PNPLA2, PNPLA4, PNPLA8, PODN, POFUT1, POGLUT1, POLB, POLD2, POLD3, POLDIP2, POLE,
POLE3, POLG, POLI, POLL, POLR1A, POLR1D, POLR1E, POLR1F, POLR1H, POLR2H, POLR2J, POLR3B, POLR3C, POLR3F, POLR3GL, PON2, POP4, POP7, POU2AF1, POU3F4, POU6F2, PPARA, PPARD, PPAT, PPEF1,
PPIH, PPIL1, PPIP5K1, PPM1G, PPM1L, PPM1M, PPME1, PPOX, PPP1R10, PPP1R13L, PPP1R16B, PPP1R26, PPP1R3D, PPP1R3G, PPP1R7, PPP1R8, PPP1R9B, PPP2R2C, PPP2R3A, PPP2R5A, PPP2R5B, PPP2R5D, PPP3R1, PPP6R3, PPRC1,
PPTC7, PRDM1, PRDM10, PRDM12, PRDM15, PRDM5, PRDM6, PRDX3, PREB, PREPL, PRF1, PRICKLE2, PRIM1, PRKAA2, PRKAB1, PRKAG2, PRKAR1B, PRKAR2B, PRKCQ, PRKDC, PRKN, PRKRA, PRLR, PRM1, PRM2,
PRMT1, PRND, PROM1, PROX1, PRPF31, PRPF4, PRPF40B, PRPH, PRPS2, PRPSAP1, PRPSAP2, PRR15, PRR19, PRR35, PRRC1, PRRC2B, PRRT2, PRSS12, PRSS16, PRSS22, PRSS36, PRSS53, PRSS55, PRSS56, PSD,
PSD3, PSEN2, PSIP1, PSMA2, PSMA3, PSMB9, PSMC6, PSMD14, PSMD6, PSMD8, PSMD9, PSME2, PSMG4, PTCH1, PTCRA, PTGFR, PTH1R, PTH2, PTH2R, PTOV1, PTPN18, PTPN23, PTPN5, PTPN7, PTPRE,
PTPRJ, PTPRU, PTRH2, PUS1, PUS3, PUS7, PWP1, PWWP3A, PYGB, PYM1, PYROXD1, PYROXD2, QPCT, QPRT, QRFP, QRFPR, QRICH2, RAB11FIP3, RAB11FIP4, RAB19, RAB27A, RAB29, RAB36, RAB3B, RAB3D,
RAB3IP, RAB4A, RABGAP1L, RABGEF1, RABGGTA, RABL6, RACGAP1, RAD18, RAD51, RAD51AP1, RAD51B, RAD54B, RAD54L2, RAF1, RAI2, RALGPS1, RANBP17, RANBP3, RANBP6, RANGRF, RAP1GAP, RAP1GDS1, RAPGEF4, RARA, RARS1,
RASA2, RASA3, RASGEF1A, RASGRP1, RASGRP3, RASL11B, RASSF1, RASSF10, RBAK, RBBP8NL, RBBP9, RBFOX1, RBKS, RBM12B, RBM14, RBM15B, RBM17, RBM19, RBM23, RBM38, RBM41, RBM42, RBM47, RBM48, RBP7,
RBPMS, RBPMS2, RCBTB1, RCBTB2, RCC1L, RCHY1, RCL1, RDH11, RDH14, RDH5, RECQL, REL, RELL1, REM1, RENBP, REPIN1, REPS2, RERG, RETREG1, REV1, RFC1, RFC4, RFC5, RFK, RFWD3,
RGCC, RGP1, RGR, RGS10, RGS12, RGS17, RGS4, RGS7, RHBDD1, RHBDD3, RHBDF2, RHBDL1, RHCE, RHNO1, RHOBTB3, RHOD, RHOT1, RHPN2, RIDA, RILPL2, RIMKLB, RIMS2, RINL, RINT1, RIPK1,
RIPK3, RIPOR1, RIPPLY1, RITA1, RLF, RLN2, RMC1, RMDN1, RMI2, RMP64, RNASEH2B, RNASEK, RNF111, RNF114, RNF121, RNF123, RNF135, RNF141, RNF151, RNF152, RNF157, RNF167, RNF182, RNF20, RNF40,
RNF44, RNF5, RNF7, RNLS, RNPEPL1, ROBO2, ROBO4, ROR2, RP1L1, RPA1, RPA3, RPAP1, RPAP3, RPF2, RPL10L, RPL17-C18orf32, RPL22, RPL26L1, RPL35, RPL38, RPP25L, RPP30, RPRD1A, RPS11, RPS19,
RPS27A, RPS6KA5, RPTOR, RPUSD3, RRH, RRM2, RRM2B, RRN3, RRP1B, RRP9, RSAD1, RSC1A1, RSL1D1, RSPH14, RSPO3, RSRC1, RTCA, RTF2, RTP1, RTRAF, RTTN, RUBCNL, RUFY3, RUFY4, RUMY1,
RUSC1, RUVBL2, RWDD1, RWDD4, RXFP1, RXRG, RXYLT1, S100A10, S100A2, S100PBP, S1PR2, S1PR3, SAE1, SAG, SAMD5, SARDH, SART3, SASH1, SASH3, SAV1, SBF1, SBSN, SCAF1, SCAMP5, SCAND1,
SCCPDH, SCIMP, SCIN, SCLT1, SCN1B, SCN3A, SCN4A, SCN5A, SCN7A, SCNM1, SCNN1A, SCNN1D, SCO1, SCO2, SCRN2, SCRN3, SCRT1, SDCCAG8, SDF2L1, SDSL, SEC11C, SEC13, SEC22C, SEC61G, SECISBP2,
SEL1L3, SELENBP1, SELENOS, SELENOT, SELL, SEMA3E, SEMA3G, SEMA4A, SEMA4C, SEMA4D, SEMA4F, SEMA6A, SEMA7A, SEPHS1, SEPTIN9, SERAC1, SERINC2, SERPINA3-2, SERPINA5, SERPINB1, SERPINB5, SERPINB8, SERPINB9, SERPINI2, SERTAD1,
SESN2, SETD1A, SETD1B, SETD9, SETDB1, SETDB2, SEZ6L, SF3B6, SFI1, SFRP5, SFSWAP, SFT2D2, SFT2D3, SFTA2, SFTPC, SFXN2, SGCG, SGCZ, SGF29, SGK3, SGMS2, SGO2, SGPP2, SGSM1, SGSM2,
SGSM3, SH2B1, SH2D3C, SH2D6, SH3BGRL2, SH3BP5, SH3BP5L, SH3GL2, SH3GL3, SH3GLB2, SH3YL1, SHARPIN, SHE, SHISAL1, SHOX2, SHPRH, SHTN1, SIDT1, SIGLEC5, SIK1, SIM2, SIRAL2, SIRT7, SIX4, SKIL,
SKOR2, SLA-DMB, SLAIN1, SLC10A2, SLC11A1, SLC12A7, SLC12A9, SLC13A1, SLC13A4, SLC15A1, SLC15A2, SLC16A10, SLC16A12, SLC16A13, SLC16A6, SLC16A7, SLC17A5, SLC18B1, SLC1A2, SLC20A2, SLC22A15, SLC22A23, SLC22A3, SLC24A1, SLC24A2,
SLC25A12, SLC25A16, SLC25A20, SLC25A21, SLC25A22, SLC25A25, SLC25A26, SLC25A27, SLC25A32, SLC25A40, SLC25A47, SLC25A53, SLC26A1, SLC26A2, SLC26A5, SLC26A6, SLC26A7, SLC27A3, SLC28A1, SLC28A3, SLC2A11, SLC2A13, SLC30A3, SLC30A8, SLC33A1,
SLC35A3, SLC35B2, SLC35E2, SLC35E4, SLC35F1, SLC35F3, SLC35F5, SLC35F6, SLC35H1, SLC36A1, SLC36A4, SLC37A1, SLC39A11, SLC39A8, SLC3A1, SLC44A4, SLC44A5, SLC45A1, SLC45A2, SLC45A3, SLC45A4, SLC49A3, SLC4A1AP, SLC4A7, SLC52A2,
SLC5A4, SLC5A6, SLC5A8, SLC5A9, SLC61A1, SLC66A1, SLC66A2, SLC68A1, SLC75A1, SLC7A1, SLC7A2, SLC7A9, SLC8A2, SLC9A2, SLC9A7, SLC9B2, SLCO1A2, SLCO1C1, SLCO2B1, SLCO5A1, SLFNL1, SLITRK5, SLTM, SLU7, SLX4,
SMAD6, SMAD7, SMARCA4, SMARCD2, SMARCD3, SMC1A, SMC2, SMC4, SMC5, SMCP, SMG5, SMG6, SMIM8, SMN1, SMPD1, SMPD3, SMPDL3A, SMS, SMTNL2, SMUG1, SMURF1, SMYD1, SMYD5, SNAP29, SNAPC1,
SNAPC3, SNED1, SNRNP35, SNRNP48, SNRPA1, SNRPC, SNRPE, SNTB1, SNUPN, SNX11, SNX14, SNX2, SNX20, SNX25, SNX31, SOCS6, SOCS7, SOHLH1, SORBS1, SORCS1, SORCS3, SORD, SOST, SOSTDC1, SOWAHB,
SOX11, SOX13, SOX21, SOX9, SP110, SP4, SP6, SP7, SP9, SPACA4, SPAG1, SPAG5, SPATA13, SPATA17, SPATA18, SPATA20, SPATA3, SPATA6, SPATC1, SPDL1, SPICE1, SPINK4, SPINT2, SPMI, SPNS1,
SPOCK2, SPP1, SPPL2A, SPRY2, SPRY4, SPRYD3, SPSB3, SPSB4, SPTA1, SPTB, SPTLC1, SRCIN1, SRD5A1, SREK1IP1, SRGAP1, SRP54, SRPK2, SRPX2, SRRD, SRSF12, SRXN1, SS18L2, ssc-miR-139-5p, ssc-miR-155-3p, ssc-miR-17-5p,
ssc-miR-19b, ssc-miR-2366, ssc-miR-28-5p, ssc-miR-545-3p, ssc-miR-708-5p, ssc-miR-769-3p, ssc-miR-92a, SSRP1, SSTR1, SSU72, SSX2IP, ST3GAL5, ST6GAL1, ST6GALNAC4, ST6GALNAC5, ST6GALNAC6, STAG3, STAMBP, STARD10, STARD7, STBD1, STC1, STC2, STEAP4, STIL,
STIM2, STIP1, STK10, STK16, STK17A, STK24, STK25, STK33, STK40, STMN2, STON2, STRA8, STRADA, STRADB, STRBP, STRIP1, STRIP2, STS-2, STUB1, STX12, STX4, STX6, STYX, SUCLA2, SUGCT,
SUGP2, SULT4A1, SUMF2, SUMO3, SUN1, SUOX, SUPT6H, SUSD3, SUV39H1, SV2A, SYCE2, SYDE2, SYMPK, SYN2, SYNC, SYNDIG1, SYNDIG1L, SYNE2, SYNE3, SYNGR3, SYNJ1, SYNM, SYPL2, SYT1, SYT2,
SYTL5, TAB1, TADA1, TAF10, TAF12, TAF1B, TAF4B, TAF6L, TAF8, TAFA3, TAMALIN, TAMM41, TANC1, TANGO2, TAPT1, TARS1, TAS2R9, TASOR2, TATDN3, TAX1BP3, TBC1D10A, TBC1D12, TBC1D14, TBC1D15, TBC1D17,
TBC1D19, TBC1D20, TBC1D22B, TBC1D2B, TBC1D30, TBC1D32, TBCB, TBCCD1, TBCE, TBCK, TBPL1, TBX18, TBX19, TBX3, TC2N, TCAP, TCEA1, TCEAL4, TCEAL8, TCF15, TCF21, TCF23, TCFL5, TCHHL1, TCHP,
TCP11L2, TCTN3, TDP2, TDRD1, TEFM, TELO2, TENT4A, TERF1, TES, TESK2, TET3, TEX10, TEX14, TEX44, TFAM, TFAP2A, TFB1M, TFCP2L1, TFE3, TFEB, TFEC, TFF2, TFIP11, TFPI, TFPI2,
TFPT, TFRC, TGDS, TGM3, TGS1, THAP12, THAP4, THAP5, THAP7, THBD, THEMIS2, THG1L, THNSL2, THOC7, THTPA, THUMPD2, THUMPD3, THYN1, TIAM1, TIAM2, TIMM10B, TIMM21, TIMM22, TIMM29, TIMM8B,
TINAGL1, TIPIN, TIPRL, TJAP1, TJP2, TLCD1, TLCD3B, TLE1, TLE3, TLK2, TLL1, TLN2, TLNRD1, TLR9, TM6SF1, TMA16, TMA7, TMCC1, TMCC2, TMCO1, TMED5, TMEM109, TMEM116, TMEM117, TMEM126B,
TMEM128, TMEM129, TMEM132B, TMEM139, TMEM140, TMEM145, TMEM150C, TMEM158, TMEM168, TMEM170A, TMEM170B, TMEM178A, TMEM183A, TMEM184A, TMEM184C, TMEM185A, TMEM192, TMEM198, TMEM200A, TMEM201, TMEM204, TMEM213, TMEM222, TMEM229B, TMEM230,
TMEM234, TMEM237, TMEM239, TMEM243, TMEM245, TMEM255B, TMEM26, TMEM266, TMEM42, TMEM44, TMEM52, TMEM62, TMEM65, TMEM67, TMEM70, TMEM98, TMLHE, TMOD2, TMTC4, TMUB2, TNFRSF18, TNFRSF1A, TNN, TNNC1, TNNT2,
TNS2, TOMM20, TOMM20L, TOMM34, TOMM40, TOPORS, TOR1AIP2, TOR2A, TOR4A, TOX, TOX3, TP53, TP53I13, TP53RK, TP63, TPBG, TPPP, TPPP3, TPRG1L, TPT1, TRABD, TRAF2, TRAF3, TRAF3IP2, TRAF4,
TRAF5, TRAF7, TRAFD1, TRAIP, TRAP1, TRAPPC12, TRAPPC13, TRAPPC14, TRAPPC2B, TRAT1, TREM1, TREX2, TRHDE, TRIB1, TRIM13, TRIM15, TRIM21, TRIM24, TRIM25, TRIM26, TRIM35, TRIM62, TRIM65, TRIM68, TRIM7,
TRIO, TRIT1, TRMO, TRMT10B, TRMT2B, TRMT9B, TRNAU1AP, TRNT1, TRPC4, TRPM6, TRPM8, TRUB2, TSFM, TSNAX, TSPAN13, TSPAN6, TSPAN9, TSPO, TSPO2, TSR2, TSR3, TSTD2, TTBK2, TTC1, TTC24,
TTC39B, TTC39C, TTC4, TTC5, TTC7A, TTC9, TTC9B, TTC9C, TTF2, TTI1, TTI2, TTL, TTLL7, TTR, TTYH2, TUBA8, TUBB1, TUBB2B, TUBGCP2, TUBGCP3, TUBGCP4, TUBGCP5, TUBGCP6, TUFM, TXLNB,
TXLNG, TXNL1, TXNRD2, TXNRD3, TYMS, U2AF1L4, UACA, UBA7, UBALD1, UBE2B, UBE2G2, UBE2O, UBE2W, UBE3A, UBIAD1, UBN1, UBOX5, UBR2, UBR3, UBTD1, UBXN2A, UCK1, UFM1, UGP2, UGT1A6,
UHRF2, UIMC1, ULK2, UNC119, UNC45A, UNC50, UNC5D, UNC80, UNKL, UOX, UPB1, UPK2, UPRT, UPTI, UQCRFS1, URB2, URM1, UROD, USB1, USF2, USP10, USP12, USP13, USP18, USP21,
USP28, USP35, USP36, USP37, USP47, USP5, USP53, USP54, USP6NL, UTF1, UTP11, UTP18, UTP25, UTP3, UTP6, VAMP1, VANGL1, VANGL2, VARS2, VASH2, VAT1L, VAV2, VCF1, VCPIP1, VDR,
VEGFC, VEGFD, VENTX, VIL1, VIPAS39, VIPR1, VIPR2, VIT, VMA12, VPREB1, VPS11, VPS13A, VPS16, VPS26C, VPS33A, VPS37D, VPS52, VPS8, VRK1, VRK2, VSTM2A, VTI1B, VWA2, VWA5A, VWA5B2,
VWC2L, WAP, WASF3, WASHC1, WASL, WDCP, WDHD1, WDR11, WDR12, WDR20, WDR25, WDR27, WDR3, WDR31, WDR35, WDR38, WDR4, WDR43, WDR45, WDR46, WDR48, WDR6, WDR62, WDR75, WDR76,
WDR87, WDR91, WEE2, WFDC1, WFDC3, WFDC5, WFIKKN2, WHAMM, WIPF3, WIPI2, WNK3, WNT1, WNT2B, WNT4, WNT5B, WNT7A, WNT9B, WRAP53, WRAP73, WRNIP1, WT1, WWC1, WWC2, XKR4, XPO4,
XPR1, XRCC1, XRCC3, XRCC5, XRN2, XRRA1, YBX2, YDJC, YLPM1, ZAN, ZBTB1, ZBTB2, ZBTB24, ZBTB26, ZBTB33, ZBTB35, ZBTB37, ZBTB8A, ZC3H12B, ZC3H12C, ZC3H4, ZC3H6, ZCCHC2, ZCCHC4, ZCRB1,
ZDBF2, ZDHHC14, ZDHHC15, ZDHHC18, ZDHHC2, ZDHHC23, ZDHHC7, ZER1, ZFAND2A, ZFP1, ZFP30, ZFYVE26, ZFYVE27, ZIC1, ZMAT3, ZMAT5, ZMPSTE24, ZNF134, ZNF142, ZNF143, ZNF146, ZNF174, ZNF182, ZNF184, ZNF2,
ZNF205, ZNF213, ZNF215, ZNF217, ZNF23, ZNF235, ZNF239, ZNF25, ZNF26, ZNF268, ZNF274, ZNF276, ZNF277, ZNF280B, ZNF287, ZNF335, ZNF346, ZNF365, ZNF385A, ZNF385B, ZNF395, ZNF428, ZNF438, ZNF449, ZNF45,
ZNF451, ZNF467, ZNF48, ZNF512, ZNF514, ZNF516, ZNF536, ZNF541, ZNF572, ZNF582, ZNF583, ZNF606, ZNF613, ZNF629, ZNF641, ZNF648, ZNF655, ZNF662, ZNF668, ZNF671, ZNF674, ZNF684, ZNF687, ZNF689, ZNF697,
ZNF7, ZNF711, ZNF740, ZNF75D, ZNF777, ZNF787, ZNF792, ZNF830, ZNF831, ZNF839, ZNG1, ZNHIT6, ZNRF2, ZSCAN12, ZSCAN26, ZSWIM8, ZW10

Genes annotated directly: confidence 1, Array (3861):
PAPPA TP53INP1 MESD GPRASP3 GAMT RPL14 ECRG4 EIF4E ZNF770 ADGRL2 FBLN2 BCL6 SRPK1 TAF2 TMEM248 NCOA5 MEX3C PDGFA RBM15 CD93 BFSP1 CRYAB PITPNB SCARB1 PPP1R12B
AKAP12 RBM18 POMT2 YKT6 ZNF384 SPRED1 TLN1 RNF125 NDUFB8 C11orf52 SDC4 KCTD3 CYP3A22 SNX27 SELP PLEKHM2 NIN ACP5 ZBTB22 MADCAM1 DMTF1 BMPR1A EXT1 LSM2 KALRN
PRMT2 CPPED1 USP45 RAB40B GALT CSMD1 MRPL39 RIOK3 FARSB SLC38A12 SLC35B4 SAP30BP VCAN NLRP12 TNFRSF11A MMP15 ECHDC2 TMOD3 UCHL3 ARIH2 LOC110258131 PAF1 AGPAT2 POU2F1 USP1
AGO2 RBMS1 CTIF TUT7 ITGA11 MX1 MRPL53 PPP2R2A HADHA ERGIC2 NACC1 LOC100739499 FOXP3 GGCX ELF1 EDC4 QSOX1 TMEM115 PABPC1L COG8 PJA1 RASSF8 SEMA5A SLC38A10 SLCO2A1
NAA15 NT5E ERGIC3 GP1BB IKBIP SNF8 MAP3K7 BFAR ZNF644 PRAP1 LOC100624131 CNNM3 PEG3 PLXND1 SOCS5 FURIN LRCH3 HMBOX1 SRBD1 BICRAL EDC3 PLEKHA8 IRAG1 CTDNEP1 ACADSB
SH3GLB1 RAB22A MTMR1 RRP15 FOXI2 TRIM66 HDAC4 SLC25A28 SH3PXD2B HYCC2 KIFBP TNXB HEATR5A ATF6 KMO CRYL1 LRRIQ4 B4GALT5 AAMP SGPP1 TYROBP ADGB CDK16 TDRD3 CYB5R3
RIGI SPON1 EIF3E SORT1 WIPI1 KANSL3 BCR NAMPT EPHA5 RPS25 TRAPPC8 MIR1343 DIAPH3 ADIPOR2 SP3 ALMS1 NIPBL PTGES2 ATP8B1 ABCB8 GNL3L KRT15 HNRNPA2B1 IP6K1 SMARCB1
PPP1R15A MTSS2 GTPBP1 NUS1 EXOSC10 GOLGA1 FAM120C TGFBR1 FGD6 ILK MIR23A TEC EMG1 CEP350 LOC100156611 TAPBPL USF1 IKZF4 MMRN1 CPNE3 NRDC C1QL4 COL21A1 ATRN IER3IP1
PPL SPART CHODL RING1 LGALS7 YWHAH ITSN1 SYAP1 PARM1 NR3C1 GRB10 RNASET2 LAMB2 ZC3H7A VPS35L TMEM68 MTCH1 NPAS2 OAS2 TRAPPC6B CD36 BCL11B RNF224 PRKCI RARRES2
NPC2 LNPK RAB9A GLCE SRC LOC100514282 ST3GAL2 OCRL SLC35E3 PTPN9 APOA4 CDK19 CHGA SOS2 EIF1AY KLHL24 TMBIM1 ACO2 ENG ADCK5 TADA2B RNF115 TNRC6B WLS HDHD2
TMCC3 MYNN HPS1 PXMP4 GSR PPP6R1 ATF7IP NMD3 THSD4 NOVA1 MRPS2 PHC3 IFT52 ZFP64 BCAP31 RHEB MMP27 PDS5B ANKRD28 CYBB EFHD1 IRS1 CTSZ PHB1 XPO7
DGCR8 GARS1 CD55 GLYCTK DNAJB5 NIT1 TSHZ1 RNF13 LOC100154179 NIPSNAP3A LOC100514986 BRPF1 UBLCP1 ENTPD5 EN2 PHETA2 TNFRSF12A HMGCS1 TCTN1 GRIN3A SEC11A TMEM167B LMBRD2 INPP5B DYNC1LI2
